Dehalococcoides mccartyi 195: curated Gene Ontology annotations
Source: UniProt-GOA
Evidence codes: EXP inferred from experiment; IMP mutant phenotype; ISS sequence or structural similarity; TAS traceable author statement

plasma membrane (cellular component, GO:0005886)
- tceA (Trichloroethene reductive dehalogenase): located in, EXP PMID:11097881; located in, EXP PMID:10671186

protein-DNA complex (cellular component, GO:0032993)
- DET0251 (HTH cro/C1-type domain-containing protein): part of, IMP PMID:12374844

ATPase-coupled transmembrane transporter activity (molecular function, GO:0042626)
- DET1340 (ABC transporter, permease protein, putative): enables, TAS PMID:15637277

cobyrinic acid a,c-diamide synthase activity (molecular function, GO:0042242)
- cbiA (Cobyrinate a,c-diamide synthase): enables, ISS

glutamate synthase (NADPH) activity (molecular function, GO:0004355)
- gltB (Archaeal-type glutamate synthase [NADPH]): enables, ISS

sequence-specific DNA binding (molecular function, GO:0043565)
- DET0251: enables, IMP PMID:12374844

trichloroethene reductive dehalogenase activity (molecular function, GO:0050697)
- tceA: enables, EXP PMID:11097881; enables, EXP PMID:10671186

molybdate ion transport (biological process, GO:0015689)
- DET1159 (ABC transporter domain-containing protein): involved in, TAS PMID:15637277

protein secretion by the type II secretion system (biological process, GO:0015628)
- DET1354 (Type II secretion system protein, putative): involved in, TAS PMID:15637277
